KIR2DS2 (Homo sapiens): relations recorded in curated interaction databases

KIR2DS2 interacts with ACOT9 (BioGRID) [PMID 33961781]; ADAM33 (BioGRID) [PMID 32296183]; AGTRAP (BioGRID) [PMID 32296183]; AHCTF1 (BioGRID) [PMID 26186194]; AMY1A (IntAct/BioGRID) [PMID 26186194, 28514442]; AMY1B (IntAct/BioGRID) [PMID 26186194, 28514442]; AMY1C (IntAct/BioGRID) [PMID 26186194, 28514442]; ANXA1 (IntAct/BioGRID) [PMID 26186194, 28514442, 33961781]; ASIC1 (BioGRID) [PMID 32296183]; BPIFA2 (IntAct/BioGRID) [PMID 26186194, 28514442, 33961781]; C5 (BioGRID) [PMID 32296183]; CD53 (BioGRID) [PMID 32296183]; CHD1L (BioGRID) [PMID 26186194]; CMTM5 (BioGRID) [PMID 32296183]; CMTM6 (BioGRID) [PMID 26186194]; CRNN (IntAct/BioGRID) [PMID 26186194, 28514442, 33961781]; CST1 (IntAct/BioGRID) [PMID 26186194, 28514442]; CST2 (IntAct/BioGRID) [PMID 26186194, 28514442, 33961781]; CST4 (IntAct/BioGRID) [PMID 26186194, 28514442, 33961781]; CST5 (IntAct/BioGRID) [PMID 28514442]; CTXN3 (BioGRID) [PMID 32296183]; EDDM3B (BioGRID) [PMID 32296183]; EMP3 (BioGRID) [PMID 32296183]; ERAP1 (BioGRID) [PMID 26186194]; EXOC1 (BioGRID) [PMID 26186194].
KIR2DS2 interacts with FASTKD1 (IntAct/BioGRID) [PMID 26186194, 28514442]; FASTKD3 (BioGRID) [PMID 26186194]; GIMAP5 (BioGRID) [PMID 32296183]; HLA-B (BioGRID) [PMID 33961781]; HLA-C (BioGRID/HPRD) [PMID 11172020, 33961781]; HNF1A (BIND) [PMID 14988562]; IGHA1 (IntAct) [PMID 28514442]; IGHA2 (IntAct) [PMID 28514442]; INTS1 (BioGRID) [PMID 26186194, 33961781]; INTS12 (IntAct/BioGRID) [PMID 26186194, 28514442]; JAGN1 (BioGRID) [PMID 32296183]; JCHAIN (IntAct/BioGRID) [PMID 26186194, 28514442, 33961781]; KIR2DL2 (BioGRID) [PMID 33961781]; KIR2DS1 (IntAct/BioGRID) [PMID 26186194, 28514442, 33961781]; KIR2DS3 (BioGRID) [PMID 33961781]; KIR2DS5 (IntAct/BioGRID) [PMID 26186194, 28514442, 33961781]; KIR3DL1 (IntAct/BioGRID) [PMID 26186194, 28514442, 33961781]; KIR3DP1 (BioGRID) [PMID 26186194, 28514442, 33961781]; LAPTM5 (BioGRID) [PMID 32296183]; LTN1 (IntAct/BioGRID) [PMID 26186194, 28514442]; MUC5B (IntAct/BioGRID) [PMID 26186194, 28514442, 33961781]; MUC7 (IntAct/BioGRID) [PMID 26186194, 28514442, 33961781]; NINJ2 (BioGRID) [PMID 32296183]; OLFM4 (BioGRID) [PMID 32296183]; PGAP4 (BioGRID) [PMID 26186194].
KIR2DS2 interacts with PPIA (BioGRID) [PMID 26186194, 28514442]; PPIB (BioGRID) [PMID 26186194, 28514442, 33961781]; RABGAP1 (IntAct/BioGRID) [PMID 26186194, 28514442, 33961781]; RHOBTB3 (IntAct/BioGRID) [PMID 26186194, 28514442, 33961781]; SERP1 (BioGRID) [PMID 32296183]; SLC27A3 (BioGRID) [PMID 26186194]; SLC35A1 (BioGRID) [PMID 32296183]; SLC41A2 (BioGRID) [PMID 32296183]; SMIM3 (BioGRID) [PMID 32296183]; SYS1 (BioGRID) [PMID 32296183]; TNMD (BioGRID) [PMID 32296183]; TYROBP (BioGRID/HPRD) [PMID 9490415, 11169398]; UFSP2 (BioGRID) [PMID 33961781]; UPK2 (BioGRID) [PMID 32296183]; VAMP5 (BioGRID) [PMID 32296183]; ZG16B (IntAct/BioGRID) [PMID 26186194, 28514442, 33961781].